# abnormal intersomitic artery morphology

Organism: Mus musculus (genes given as human orthologs)
Source: Harmonizome dataset MPO Gene-Phenotype Associations
Set type: phenotype
Association: gene-phenotype associations from phenotyping studies of knockout mice
Measurement: association by various assays depending on phenotype

any structural anomaly of the small branching sprouts of the dorsal aorta that grow across the medial surface of the somite, turn right angles to grow over that surface and then fuse with other sprouts and form the vertebral arteries adjacent to the neural tube; the intersomitic arteries supply the body wall and persist in the adult as the posterior intercostal, subcostal and the lumbar arteries (Mammalian Phenotype Ontology, MP_0010662)

Genes (3):
- TBX6 (T-box transcription factor 6)
- KRIT1 (KRIT1 ankyrin repeat containing)
- NKX2-5 (NK2 homeobox 5)

Link: http://www.informatics.jax.org/searches/Phat.cgi?id=MP:0010662
